Organism: Homo sapiens
Source: Enrichr library Rare Diseases AutoRIF Gene Lists
Set type: genes associated with a disease
Resource: https://amp.pharm.mssm.edu/geneshot/

Genes (9):
- ATM (ATM serine/threonine kinase)
- C3 (complement C3)
- C5 (complement C5)
- C7 (complement C7)
- CD4 (CD4 molecule)
- MAG (myelin associated glycoprotein)
- MAL (mal, T cell differentiation protein (MAL blood group))
- MARS1 (methionyl-tRNA synthetase 1)
- VIT (vitrin)

Gene list: Syphilitic myelopathy
